forebrain cell migration (GO:0021885)
Mus musculus, miEAA, GO Annotations indirect mature

microRNAs (13):
mmu-miR-1298-5p, mmu-miR-149-5p, mmu-miR-1896, mmu-miR-1930-5p, mmu-miR-3059-5p, mmu-miR-3064-5p, mmu-miR-3071-5p, mmu-miR-3085-3p, mmu-miR-343, mmu-miR-3473c, mmu-miR-34b-5p, mmu-miR-664-3p, mmu-miR-760-3p
